Gene list: regulation of cilium assembly (GO:1902017)
Species: Danio rerio
Database: FishEnrichr library GO Biological Process 2018
Set type: genes annotated to a Gene Ontology biological process

Genes (11):
atp6ap1b, abcc4, inpp5e, lamb1a, atp6v1f, tapt1a, ezrb, crb2b, crb3a, tapt1b, grk5l
